endocytosis involved in viral entry into host cell
Canis lupus familiaris, Gene Ontology annotations

Any endocytosis that is involved in the uptake of a virus into a host cell.

Identifier: GO:0075509
Synonyms: viral penetration via endocytosis followed by endosome disruption; virus endocytosis by host
Parent terms: is a symbiont entry into host cell
Child terms with annotated genes: receptor-mediated endocytosis of virus by host cell (4)
Aspect: biological process
Evidence codes: IBA biological aspect of ancestor; IEA electronic annotation

Genes annotated directly (3):
- TPCN2 (two pore segment channel 2): involved in, IBA; IEA
- JPT2 (Jupiter microtubule associated homolog 2): involved in, IEA
- TPCN1 (two pore segment channel 1): involved in, IEA

Further genes annotated to more specific terms (3):
SIGLEC1, PIKFYVE, CAV1
